# GPI anchor binding

Organism: Drosophila melanogaster
Source: Gene Ontology annotations
Aspect: molecular function
Evidence codes: IDA direct assay

Binding to a glycosylphosphatidylinositol anchor. GPI anchors serve to attach membrane proteins to the lipid bilayer of cell membranes.

Genes annotated directly (1):
- qvr (quiver): enables, IDA PMID:18635795

Identifier: GO:0034235
Synonyms: glycosylphosphatidylinositol binding
Parent terms: is a phospholipid binding; is a glycolipid binding
